# regulation of vascular endothelial growth factor receptor signaling pathway

Organism: Danio rerio
Source: ZFIN single-gene phenotypes, by affected structure or process
Aspect: biological process

Any process that modulates the frequency, rate or extent of vascular endothelial growth factor receptor signaling pathway activity.

Genes whose perturbation gives this phenotype (1):
- vhl (von Hippel-Lindau tumor suppressor): (process quality) vhl<hu2081/+>; vhl<hu2117/+> ZDB-PUB-100330-19

Identifier: GO:0030947
Synonyms: regulation of vascular endothelial growth factor receptor signalling pathway; regulation of VEGF receptor signaling pathway; regulation of VEGF receptor signalling pathway
Parent terms: is a regulation of signal transduction; is a regulation of cellular response to growth factor stimulus
Regulates: regulates vascular endothelial growth factor receptor signaling pathway
